Organism: Homo sapiens
Source: Enrichr library ARCHS4 TFs Coexp
Set type: genes whose expression correlates most with the named gene across public RNA-seq samples
Resource: http://amp.pharm.mssm.edu/archs4

Genes (299):
NOP10, CCT8, TOMM5, VDAC3, BRIX1, CIAO2A, NDUFB3, BIRC5, RPP40, TMEM14B, TMEM14C, VRK1, CCT2, RAD51, SRSF7, COX6A1, PSMB3, LSM6, NME1, NDUFV2, NDUFB2, EIF3I, SARNP, ATIC, NHP2,
ANAPC11, PSMC3, HPRT1, TMEM216, HAT1, PARK7, EXOSC5, MCM7, ATP5PF, MAD2L1, LDHB, CCDC167, WDR12, DCTPP1, GTF3C6, RAN, RFC4, HSPD1, NDUFA12, PCNA, RFC5, PPIL1, PSMB7, TIMM10, NAE1,
COA3, COA4, UBE2L3, ATP5PO, MRPS18A, TMEM179B, SLC25A5P3, CENPU, POC1A, NDUFC1, BANF1, DGUOK, MRTO4, MRPL47, SKA3, TIMM17A, STRA13, SNRPD3, BUD31, SNRPA1, RP11-234B24.6, LSM3, MRPL27, RNASEH2A, NOLC1,
PRIM1, PCLAF, TMX1, H2AZ1, HSP90AB1, RFC2, HSPA8P8, BUB3, EXOSC9, SPCS2, XRCC5, SLC25A5, CDC26, TRBV6-2, SNRPE, PRMT5, LRR1, CDC123, BCCIP, POLD3, GRPEL1, DHFRP1, MRPL22, NPM1, EIF2S1,
C11orf58, EXO1, NDUFB8, GTF2A2, RPA3, PSMA6, HAUS1, TIMCC, DDX39A, HMGN2, TMEM106C, ABT1, CDCA7, MRPL39, CENPN, UBE2N, PSMD13, SGO1, NUDT5, RRM1, PSMA2, GPATCH4, SDHAF3, PRMT3, ELP6,
PSMB6, POLR3K, PSMD14, TRMT112, COMMD10, PCGF6, APEX1, ENO1, FARSB, NT5CP1, PSMA4, LTA, SF3A3, CSTF2, POLE2, RAD51AP1, TIMM23, TRBV6-3, SSBP1, ATP5PB, TEX30, TTC1, MRPL51, GART, PMF1,
PMS2P1, SNRPB, SUMO2, PWP1, RPA1, MSH2, MAGOH, NUTF2, CCT5, SUMO1, PSME2, HAUS7, POLR2G, PSMC5, PPIH, SNRPD1, CHEK2, GINS2, BLM, POMP, TOMM22, ZWINT, SAE1, EIF3M, AIMP2,
TXNDC9, PSMA5, HSPE1P3, SNRNP40, CCNE2, CENPQ, PRDX1, SNRPG, TAF9, DRG1, PA2G4, SUPT16H, PSMB5, TIPIN, SEC61B, RBM8A, RP3-461F17.3, PSMA3, THYN1, ATP5MC1, EXOSC7, LSM12, MELK, CDCA5, RP11-500M8.7,
ILF2, HNRNPC, THRAP3, PAK1IP1, AGK, MRPL18, TPI1, RTCB, MCM6, PSMA1, HELLS, PHB1, NDUFV2P1, NPM1P12, PAICS, MND1, NUDT15, MCM10, PSMB2, NDUFA6, SDHD, UBE2V1, EIF2B3, MRPL50, GMNN,
MRPS7, GINS1, GGCT, FEN1, UCHL3, NOP58, DAD1, NUP37, MRPL13, ATP5F1C, SAAL1, EEF1E1, DPY30, DNAJC8, COX14, DTL, RFC3, ACP1, FANCI, ORC1, ABRACL, STOML2, UNG, CKLF, MCM3,
LSM5, TRIAP1, RAE1, MRPL16, EXOSC8, NDUFA13, SPCS2P4, CNBP, DNAJC9, TIMM8A, MRPL15, NIFK, RPL15, COPS3, CKS1B, CDC45, SIVA1, EBP, MRPL1, CHCHD4, RSL1D1, PSMB1, PDCD5, SF3B6, SNRPC,
PRDX3, TK1, PPIE, OSTC, TUBA1B, UBE2T, SRP19, CACYBP, TYMS, RBX1, CENPM, PSMD11, XRCC6, UMPS, GEMIN7, MCM4, RPF1, SNRPD2, CCDC137, DCAF13, SNU13, CCT7, NPM1P33, CDC6

Set: RPA2 human tf ARCHS4 coexpression
